Organism: Rattus norvegicus
Source: Alliance of Genome Resources disease annotations
Evidence codes: IEA electronic annotation

Associated genes (1):
- Kcnj13 (potassium inwardly-rectifying channel, subfamily J, member 13): implicated via orthology, IEA based on KCNJ13 (Hsa)

Disease: snowflake vitreoretinal degeneration
An eye degenerative disease characterized by fibrillar degeneration of the vitreous humor, early-onset cataract, minute crystalline deposits in the neurosensory retina, and retinal detachment that has material basis in heterozygous mutation in KCNJ13 on chromosome 2q37.1.
Identifier: DOID:0111570
Synonyms: snowflake degeneration in hereditary vitreoretinal degeneration; SVD; vitreoretinal degeneration, Snowflake type
Parent terms: is a autosomal dominant disease; is a retinal degeneration; is a eye degenerative disease
